Disease: Diastematomyelia
Species: Homo sapiens
Database: DisGeNET, curated associations
UMLS: C0011999
Class: Congenital Abnormality

Associated genes (28):
- NAT2 (N-acetyltransferase 2): score 0.30; CTD; 1 papers
- BHMT (betaine--homocysteine S-methyltransferase): score 0.30; CTD; 1 papers
- CSF2 (colony stimulating factor 2): score 0.30; CTD; 1 papers
- CYP1A2 (cytochrome P450 family 1 subfamily A member 2): score 0.30; CTD; 1 papers
- FOLR1 (folate receptor alpha): score 0.30; CTD; 1 papers
- FOLR2 (folate receptor beta): score 0.30; CTD; 1 papers
- GLI3 (GLI family zinc finger 3): score 0.30; CTD; 1 papers
- IFNG (interferon gamma): score 0.30; CTD; 1 papers
- INS (insulin): score 0.30; CTD; 1 papers
- MTHFD1 (methylenetetrahydrofolate dehydrogenase, cyclohydrolase and formyltetrahydrofolate synthetase 1): score 0.30; CTD; 2 papers
- MTHFR (methylenetetrahydrofolate reductase): score 0.30; CTD; 1 papers
- NPY1R (neuropeptide Y receptor Y1): score 0.30; CTD; 1 papers
- PAX3 (paired box 3): score 0.30; CTD; 3 papers
- PRSS8 (serine protease 8): score 0.30; CTD; 1 papers
- PYY (peptide YY): score 0.30; CTD; 1 papers
- RRM1 (ribonucleotide reductase catalytic subunit M1): score 0.30; CTD; 1 papers
- CCL2 (C-C motif chemokine ligand 2): score 0.30; CTD; 0 papers
- SKI (SKI proto-oncogene): score 0.30; CTD; 1 papers
- TBXT (T-box transcription factor T): score 0.30; CTD; 0 papers
- ZIC2 (Zic family zinc finger 2): score 0.30; CTD; 1 papers
- SPINT2 (serine peptidase inhibitor, Kunitz type 2): score 0.30; CTD; 1 papers
- CECR2 (CECR2 histone acetyl-lysine reader): score 0.30; CTD; 1 papers
- GHRL (ghrelin and obestatin prepropeptide): score 0.30; CTD; 1 papers
- VANGL2 (VANGL planar cell polarity protein 2): score 0.30; CTD; 1 papers
- GRHL3 (grainyhead like transcription factor 3): score 0.30; CTD; 1 papers
- FUZ (fuzzy planar cell polarity protein): score 0.30; CTD; 0 papers
- VANGL1 (VANGL planar cell polarity protein 1): score 0.30; CTD; 2 papers
- ZIC5 (Zic family zinc finger 5): score 0.30; CTD; 1 papers
